Gene set: MP_THIN_BODY
Species: Mus musculus
Database: MSigDB 2026.2.Mm, Mammalian Phenotype Ontology
Description: lean or slender in form
Exact source: MP:0013138

Members (9):
- Plaat1 (phospholipase A and acyltransferase 1)
- Ctcf (CCCTC-binding factor)
- Alkal2 (ALK and LTK ligand 2)
- Ighmbp2 (immunoglobulin mu DNA binding protein 2)
- Col1a1 (collagen, type I, alpha 1)
- Pycr2 (pyrroline-5-carboxylate reductase family, member 2)
- Dab1 (disabled 1)
- Npr3 (natriuretic peptide receptor 3)
- Plaat3 (phospholipase A and acyltransferase 3)
